HMGA1
Homo sapiens, miEAA, miRTarBase mature

microRNAs (158):
hsa-let-7a-5p, hsa-let-7b-5p, hsa-let-7c-5p, hsa-let-7d-5p, hsa-let-7e-5p, hsa-let-7f-5p, hsa-let-7g-5p, hsa-let-7i-5p, hsa-miR-1184, hsa-miR-1207-5p, hsa-miR-1224-3p, hsa-miR-1233-3p, hsa-miR-1236-3p, hsa-miR-124-3p, hsa-miR-125a-3p, hsa-miR-125b-5p, hsa-miR-1273h-5p, hsa-miR-128-3p, hsa-miR-1297, hsa-miR-1301-3p, hsa-miR-1321, hsa-miR-1343-5p, hsa-miR-138-5p, hsa-miR-142-3p, hsa-miR-15a-5p,
hsa-miR-15b-5p, hsa-miR-16-5p, hsa-miR-185-3p, hsa-miR-185-5p, hsa-miR-18a-3p, hsa-miR-195-5p, hsa-miR-196a-5p, hsa-miR-196b-5p, hsa-miR-1976, hsa-miR-216a-3p, hsa-miR-218-5p, hsa-miR-222-3p, hsa-miR-2355-5p, hsa-miR-26a-5p, hsa-miR-296-3p, hsa-miR-296-5p, hsa-miR-30b-3p, hsa-miR-30c-1-3p, hsa-miR-30c-2-3p, hsa-miR-30c-5p, hsa-miR-3125, hsa-miR-3148, hsa-miR-3173-5p, hsa-miR-3189-5p, hsa-miR-324-3p,
hsa-miR-331-3p, hsa-miR-335-5p, hsa-miR-3611, hsa-miR-3650, hsa-miR-3667-3p, hsa-miR-3681-3p, hsa-miR-3689a-3p, hsa-miR-3689b-3p, hsa-miR-3689c, hsa-miR-3916, hsa-miR-3934-5p, hsa-miR-4257, hsa-miR-4270, hsa-miR-4278, hsa-miR-4286, hsa-miR-4297, hsa-miR-4300, hsa-miR-4323, hsa-miR-4425, hsa-miR-4441, hsa-miR-4458, hsa-miR-4500, hsa-miR-4510, hsa-miR-4641, hsa-miR-4659a-5p,
hsa-miR-4659b-5p, hsa-miR-4667-3p, hsa-miR-4675, hsa-miR-4690-3p, hsa-miR-4694-3p, hsa-miR-4701-5p, hsa-miR-4709-3p, hsa-miR-4722-3p, hsa-miR-4722-5p, hsa-miR-4739, hsa-miR-4741, hsa-miR-4749-3p, hsa-miR-4756-5p, hsa-miR-4758-3p, hsa-miR-4763-3p, hsa-miR-4779, hsa-miR-486-3p, hsa-miR-486-5p, hsa-miR-520a-5p, hsa-miR-525-5p, hsa-miR-5581-5p, hsa-miR-5591-5p, hsa-miR-5685, hsa-miR-5699-5p, hsa-miR-588,
hsa-miR-6081, hsa-miR-6090, hsa-miR-6127, hsa-miR-6129, hsa-miR-6130, hsa-miR-6133, hsa-miR-6165, hsa-miR-625-5p, hsa-miR-660-3p, hsa-miR-663b, hsa-miR-671-5p, hsa-miR-6721-5p, hsa-miR-6726-5p, hsa-miR-6727-3p, hsa-miR-6747-3p, hsa-miR-6754-5p, hsa-miR-6769a-3p, hsa-miR-6779-3p, hsa-miR-6779-5p, hsa-miR-6780a-5p, hsa-miR-6783-5p, hsa-miR-6784-3p, hsa-miR-6788-5p, hsa-miR-6789-5p, hsa-miR-6799-3p,
hsa-miR-6802-3p, hsa-miR-6805-5p, hsa-miR-6809-5p, hsa-miR-6815-5p, hsa-miR-6824-5p, hsa-miR-6827-5p, hsa-miR-6846-5p, hsa-miR-6847-5p, hsa-miR-6848-5p, hsa-miR-6859-5p, hsa-miR-6862-3p, hsa-miR-6865-5p, hsa-miR-6871-5p, hsa-miR-6872-3p, hsa-miR-6873-5p, hsa-miR-6887-3p, hsa-miR-7106-5p, hsa-miR-7108-5p, hsa-miR-7112-5p, hsa-miR-7152-5p, hsa-miR-744-5p, hsa-miR-758-3p, hsa-miR-764, hsa-miR-765, hsa-miR-7974,
hsa-miR-7978, hsa-miR-877-3p, hsa-miR-877-5p, hsa-miR-887-5p, hsa-miR-920, hsa-miR-92a-1-5p, hsa-miR-939-5p, hsa-miR-98-5p
